Set: TAF2
Organism: Saccharomyces cerevisiae
Source: Enrichr library PPI Hub Proteins
Set type: proteins that physically interact with the named protein or belong to its complex
Resource: http://amp.pharm.mssm.edu/X2K

Genes (179):
CYC8, RTT101, SRB5, AFR1, COS2, GIP4, PPZ2, PCM1, SFH5, ROT1, SOD2, CPR4, TEF1, SKM1, TAF12, GSK3B, CRH1, ARE2, HMS1, GPT2, SUA7, CDC16, DCC1, THI22, TAF5,
ATG15, SPT15, YPK2, ALT2, MCM1, PIG2, TAF1, NCR1, BUD6, ZPR1, MAS1, SRB4, TAF8, TAF4, AQR1, PPH21, DGK1, SRL1, SNZ3, MZM1, THI13, UBP5, IPI3, TIM11, CUP9,
ELP6, KDM5B, TAF2, MSS11, UBX2, YPC1, URA2, NIS1, MSN4, CDC123, PPH22, AFT1, AAD10, VAC14, NDI1, HEM15, PRM10, HGH1, RAD17, TAF14, KAT2A, SEH1, CLB2, DOT6, CDC36,
PFK26, YOX1, BET2, RSC58, TRX3, TUP1, CTM1, RPS6KA3, ECM22, COX5A, SMD2, TAF6, ABD1, YRB2, ORC2, PPN1, MEC3, ARP10, DDI1, BRE1, RRP42, YOS9, CHS7, GCN5, MOB1,
TAF11, VPS30, MNE1, KRE5, MAPK14, INP53, CSNK2A2, GPI18, HTB1, SIC1, CLB4, TAF9, HEM13, SCJ1, RVB1, TLD1, INP51, TAF10, IBA57, SHM1, HER2, TRP3, GAT2, CKS1, EXG2,
CBF1, URA8, GPI12, ADR1, TEF4, CHO2, DOA4, MAM3, HSP82, HMG2, KCS1, MMS21, BNI4, SPL2, GSC2, SSB2, MBP1, UGA2, TIP1, PLC1, TDP1, PRP43, YPI1, TAF13, COX5B,
ATP22, CTK2, PRO3, CTK3, COX8, MSC7, TAF7, PMT3, BST1, CNE1, ALT1, AAD15, BRF1, POX1, ORC4, GPM3, GAS3, CTF4, CDC28, SMB1, CTK1, DSE4, CYC7, DIA4, ORC6,
SDS3, MCM16, DEP1, SUT2
